# positive regulation of lateral motor column neuron migration

Organism: Bos taurus
Source: Gene Ontology annotations
Aspect: biological process
Evidence codes: IEA electronic annotation

Any process that activates or increases the frequency, rate or extent of lateral motor column neuron migration.

Genes annotated directly (1):
- RELN (reelin): involved in, IEA

Identifier: GO:1902078
Synonyms: up regulation of lateral motor column neuron migration; up-regulation of lateral motor column neuron migration; upregulation of lateral motor column neuron migration
Parent terms: is a regulation of lateral motor column neuron migration; is a positive regulation of motor neuron migration
Regulates: positively regulates lateral motor column neuron migration
